# larval mushroom body calyx glomerulus

Organism: Drosophila melanogaster
Source: Alliance of Genome Resources curated wild-type expression

Any glomerulus (FBbt:00005386) that is part of some calyx of larval mushroom body (FBbt:00007191).

Genes expressed here (4):
- Moe (Moesin): (larval stage, in situ reporter) PMID:20659588
- DIP-epsilon (Dpr-interacting protein epsilon): (larval stage, in situ reporter) PMID:20659588
- sfl (sulfateless): (larval stage, in situ reporter) PMID:20659588
- Fkbp14 (FK506-binding protein 14): (larval stage, in situ reporter) PMID:20659588

Further genes annotated to more specific terms (1):
Myo31DF

Identifier: FBbt:00007224
Parent terms: is a glomerulus; is a mushroom body neuropil subdivision; part of calyx of larval mushroom body
Child terms with annotated genes: larval MB calyx glomerulus A2 (1); larval MB calyx glomerulus A4 (1)
